Gene set: Iridosome
Species: Homo sapiens
Database: Harmonizome dataset COMPARTMENTS Text-mining Protein Localization Evidence Scores 2025
Description: A tissue-specific, membrane-bounded cytoplasmic organelle within which purines crystalize in reflective stacks. Iridosomes are synthesized in iridophore cells and are silver, gold or iridescent in appearance. (Gene Ontology, GO_0043698)
Link: http://amigo.geneontology.org/amigo/term/GO:0043698
Set type: cellular component
Association: protein-cellular component associations from automated text-mining of biomedical literature
Measurement: association by text-mining

Genes (165):
SELENOP, PPBP, LTK, ITGA2B, PRTFDC1, VWF, PF4, GP1BA, PF4V1, TFEC, TTF2, GP6, P2RY12, F3, CD40LG, GP1BB, SERPINC1, TREML1, FOXD3, ITGB3, DCT, GPNMB, FGA, SOX10, THBD,
BNC2, NPL, TTC39B, SLC24A5, CSRP1, PLAT, SELE, F8, CLEC1B, MITF, THPO, F2R, P2RY1, SELPLG, CLEC19A, ITGA2, PMEL, PRKRA, POMC, LYST, TYR, SULT1A3, CSF1R, CLDN24, CD63,
GART, MPV17, SULT1A4, ADAMTS13, GP9, SERPINE1, ERICH3, SERPINF2, VCAM1, HECA, SCARB1, PTGS1, FERMT3, SLC6A4, GIMAP8, GALNTL6, IL6, GCH1, SLC45A2, MAN2B2, FGG, PECAM1, MPV17L2, TREM1, ANXA5,
F7, CDK15, RAP1B, PLG, PAICS, APPBP2, COL8A2, REPS2, MGAT5B, ZNF85, PKHD1L1, UCKL1, FCER1G, EDNRB, RABGAP1L, PLA2G10, FCGR2A, FGB, ICAM1, FBF1, SCARB2, GMPS, CD36, ALDH7A1, IFITM1,
MC1R, ENTPD3, KRT32, CEACAM8, ENTPD8, PEAR1, SDC1, PLA1A, ALX3, DENND1B, ITGAL, CCL5, ITGB2, GOLGA7, SLC2A11, COL8A1, NECTIN4, ARFIP1, NTSR1, ZDHHC20, ZNF160, TFAP2A, MPO, TYRP1, SEMA6B,
CXCL8, HPS5, ELANE, CDH5, PACSIN3, PLA2G2A, BSCL2, NBEAL2, STIM1, ACE2, EDN3, DENND1A, IGSF11, NANOS3, PARD3, PGLS, TNF, ENTPD1, GALNT1, SELL, PAX3, GNA14, SORBS3, CXCR1, FTH1,
SOX5, GPR143, NTPCR, IRF2BP2, GNAI3, KDSR, INS, THBS1, SKAP2, ITGA5, APBA2, CTSG, OPN3, FCHO1, RDH5
